GO term: ATP transport
Species: Danio rerio
Database: Gene Ontology annotations
Description: The directed movement of ATP, adenosine triphosphate, into, out of or within a cell, or between cells, by means of some agent such as a transporter or pore.
Identifier: GO:0015867
Parent terms: is a purine ribonucleotide transport; is a adenine nucleotide transport
Child terms with annotated genes: ATP export (6); mitochondrial ATP transmembrane transport (4)
Aspect: biological process
Evidence codes: IEA electronic annotation; ISS sequence or structural similarity

Genes annotated directly (4):
- slc25a17 (solute carrier family 25 member 17): involved in, IEA
- slc25a25b (solute carrier family 25 member 25b): involved in, IEA
- slc25a42 (solute carrier family 25 member 42): involved in, ISS
- slc25a25a (solute carrier family 25 member 25a): involved in, IEA

Further genes annotated to more specific terms (10):
- calhm1b (calcium homeostasis modulator 1b)
- calhm2.2 (calcium homeostasis modulator family member 2, tandem duplicate 2)
- calhm3 (calcium homeostasis modulator 3)
- calhm5.1 (calcium homeostasis modulator family member 5, tandem duplicate 1)
- si:dkey-251i10.1 (si:dkey-251i10.1)
- si:dkeyp-122a9.2 (si:dkeyp-122a9.2)
- slc17a9a (solute carrier family 17 member 9a)
- slc25a17l (solute carrier family 25 member 17-like)
- slc25a23b (solute carrier family 25 member 23b)
- slc25a24 (solute carrier family 25 member 24)
